Organism: Homo sapiens
Source: ChEA3 tissue library, osteoblast
Content: genes co-expressed with the factor in samples of this tissue

Co-expressed genes (300):
ZNF10, ABCC5, RCBTB2, BIVM, OVGP1, TREX2, PAN2, FBXL7, CD27, PJVK, ZFYVE21, ZMAT3, LRRC56, GLIS2, RBMS1, RBM5, RP11-949J7.8, SAXO4, ZNF251, ADAMTS10, SLC25A27, CSAD, SUPT7L, RNF146, ZNF577,
GTF2I, MPPE1, MEGF9, ADAMTS13, SLC23A3, FAM8A1, SLC35A1, PCMTD2, EIF4A2, GSTA4, AHSA2P, ZNF862, RP4-800G7.2, SEC31B, IFT80, KLHDC9, NEK9, LAMB2, RNF103, PRMT2, PTPRM, IZUMO4, VAMP4, BDH2, IGFBP5,
CCNL2, SRSF11, COLQ, NIPAL2, RBP5, ZNF224, FHDC1, NPR2, LMBRD1, SGK2, HGSNAT, CATSPERE, TCF7L2, RCAN2, APP, SPIN3, TTC17, DCAF8, RP11-96C23.11, AF011889.5, USP25, ITIH4, MAN2A2, LTB4R, NT5C2,
AMZ2P1, AHCYL2, MSL1, FBN1, PARP6, LTB4R2, CCPG1, CYP2D6, OR13E1P, SLC12A1, SAP30L, IFFO1, TM2D3, APBB3, C6orf89, FYRD1, IGF1R, ACAP3, ZNF540, TBC1D10C, MTERF2, NFE2L2, DGKA, TP53INP1, ADD3,
ZNF181, RBM39, TTLL3, RNPC3, TSPAN3, ACAD11, ZNF248, ECM2, SLC38A2, FBXW2, MOSMO, CROT, POGZ, ZNF204P, RP5-966M1.6, UBXN4, NEO1, RGS11, MR1, SUSD6, ZNF503, RP11-33O4.2, CTD-2623N2.3, ZNF655, SLC27A3,
BMS1P3, CYBRD1, SAMD9L, RP11-795F19.5, CEP126, SH3YL1, ADCY6, KIF28P, FGF7, ZDHHC14, GOLGA6L5P, C15orf62, GTF2IP1, LEPROT, WASL, PPIEL, AC138969.4, TOB1, RBM6, PIGG, FSTL1, CCR7, ARL6IP5, ITGBL1, RP11-295P9.13,
MASP2, TNS2, GPRASP1, CELF6, RABL2A, OGT, PLEKHG4, CCDC146, MKX, NUMBL, ADAMTSL5, NXF1, ZNF84, TMEM184C, COL11A2, DDX17, SESTD1, MAN2C1, RP4-816N1.8, ZNF418, PTPN21, NEIL1, STAG3L5P, FAM13B, COL14A1,
TDRD6, NAPEPLD, STX16, ETFDH, NDFIP1, AMT, MYLIP, LAPTM4A, GPR37, CD46, RNASEL, PCDHB14, LATS2, TIMP2, CRYGS, RP11-419C5.2, SESN3, TTC14, CES4A, INTS3, ATP6AP2, CREBZF, CAMK1D, PLSCR4, ASIC3,
GTF2IP4, FGF17, KLHDC2, TNXB, FHL1, GRAMD2B, HERC2P2, TRAM1, COL8A2, IFITM10, IL3RA, AGAP4, ZBED3, PHLDB1, FMOD, AMACR, LHFPL6, DGKD, WLS, SLC44A2, DCN, MZF1, UBAC2, TRIM4, MARCHF6,
OMD, RP11-49C9.2, FAN1, CHRD, TAFAZZIN, CEP68, STK36, KLHDC1, ABCA8, RRN3P1, INPP4A, IFNAR1, ZNF664, EZH1, MFAP5, ZDHHC17, OLFML2A, GPT, TMEM8B, HEATR5A, CRIPAK, MTMR11, DAPK1, TMEM50B, CFAP70,
OGA, PALM, RPS4XP16, PTPRA, PGAP1, EPHX1, JAKMIP3, CCDC39, CLCC1, ZC3H12B, ADCY2, SULF2, MYLK4, ARHGEF37, UNC50, SUN1, TSNAXIP1, ZNF276, RCBTB1, YJEFN3, HSF4, ZNF846, PCDHB13, MMAA, RBL2,
RNF170, ZNF662, PREPL, ANGPTL1, SLC5A9, IGF1, LDLRAD2, SLC30A1, GTF2IRD2B, RSRP1, LRRK2, WDR11, SLC1A7, RGL4, CICP16, ZNF154, GPR20, DPY19L4, COQ8B, GPR78, PNISR, TGM5, P4HTM, SLC9A5, ZNF783

Transcription factor: ZNF302 (zinc finger protein 302)
